# ligand-independent adenylate cyclase-activating G protein-coupled receptor signaling pathway

Organism: Gallus gallus
Source: Gene Ontology annotations
Aspect: biological process
Evidence codes: IBA biological aspect of ancestor; IEA electronic annotation

A G protein-coupled receptor signaling pathway in which the receptor constitutively activates adenylate cyclase, without binding to an agonist.

Genes annotated directly (2):
- GPR61 (G protein-coupled receptor 61): involved in, IBA; IEA
- GPR62 (G protein-coupled receptor 62): involved in, IBA

Identifier: GO:0038035
Parent terms: is a adenylate cyclase-activating G protein-coupled receptor signaling pathway; is a signal transduction in absence of ligand
